Hypometric saccades
Homo sapiens, Human Phenotype Ontology gene annotations

Saccadic undershoot, i.e., a saccadic eye movement that has less than the magnitude that would be required to gain fixation of the object.

Identifier: HP:0000571
Parent terms: is a Abnormal saccadic eye movements
Child terms with annotated genes: Hypometric horizontal saccades (1); Hypometric upward saccades (1)

Genes with this phenotype in their diseases (19):
- APTX (aprataxin): ataxia, early-onset, with oculomotor apraxia and hypoalbuminemia (OMIM:208920)
- CACNA1G (calcium voltage-gated channel subunit alpha1 G): Spinocerebellar ataxia type 42 (ORPHA:458803, occasional)
- COQ5 (coenzyme Q5, methyltransferase): coenzyme q10 deficiency, primary, 9 (OMIM:619028, 1/3)
- CTSA (cathepsin A): brain small vessel disease 6 with leukoencephalopathy (OMIM:621394, 1/1)
- DNAJC6 (DnaJ heat shock protein family (Hsp40) member C6): juvenile onset Parkinson disease 19A (OMIM:615528, 1/2)
- GRM1 (glutamate metabotropic receptor 1): Autosomal recessive congenital cerebellar ataxia due to MGLUR1 deficiency (ORPHA:324262, frequent); autosomal recessive spinocerebellar ataxia 13 (OMIM:614831, 4/10)
- ITPR1 (inositol 1,4,5-trisphosphate receptor type 1): spinocerebellar ataxia type 15/16 (OMIM:606658, 7/9)
- LRRC7 (leucine rich repeat containing 7): autosomal dominant intellectual developmental disorder 77 (OMIM:621415, 1/17)
- MAPT (microtubule associated protein tau): Progressive supranuclear palsy-pure akinesia with gait freezing syndrome (ORPHA:240094, very rare)
- MME (membrane metalloendopeptidase): spinocerebellar ataxia 43 (OMIM:617018, 1/7); Spinocerebellar ataxia type 43 (ORPHA:497764, frequent)
- MRE11 (MRE11 double strand break repair nuclease): ataxia-telangiectasia-like disorder 1 (OMIM:604391)
- MYORG (myogenesis regulating glycosidase): basal ganglia calcification, idiopathic, 7, autosomal recessive (OMIM:618317)
- NKX6-2 (NK6 homeobox 2): NKX6-2-related autosomal recessive hypomyelinating leukodystrophy (ORPHA:527497, very frequent); spastic ataxia 8, autosomal recessive, with hypomyelinating leukodystrophy (OMIM:617560, 5/7)
- NPHP1 (nephrocystin 1): Joubert syndrome with renal defect (OMIM:609583, 1/2)
- PLA2G6 (phospholipase A2 group VI): PLA2G6-related neurodegeneration, adult-onset (ORPHA:199351, frequent)
- SLC1A3 (solute carrier family 1 member 3): episodic ataxia type 6 (OMIM:612656, occasional)
- SPTBN2 (spectrin beta, non-erythrocytic 2): autosomal recessive spinocerebellar ataxia 14 (OMIM:615386, 3/3)
- TSPOAP1 (TSPO associated protein 1): dystonia 22, juvenile-onset (OMIM:620453, 2/3)
- TUBB4A (tubulin beta 4A class IVa): leukodystrophy, hypomyelinating, 6 (OMIM:612438, 2/11)

Further genes annotated to more specific terms (1):
GBA1
